Mouse 378 Micro
Mus musculus, Enrichr library Allen Brain Atlas 10x scRNA 2021

Set type: marker genes of a cell type
Resource: https://portal.brain-map.org/

Up-regulated or higher (72):
4933406I18Rik Apbb1ip B2m Btg1 Btg2 Ccnd3 Cd81 Cst3 Cttnbp2nl Eef1a1 Eef1d Epb41l2 Fau Fchsd2 Ftl1 Gm10073 GM20388 Gm26542 H3f3b Hexa Itm2b Jun Junb Lgmn Lyn
Mknk1 Ntpcr Numb Ophn1 Otulinl Pag1 Paqr3 Pde3b Plxdc2 Pnpla7 Ppcdc Qki Rbm39 Rhob Rpl18a Rpl32 Rpl39 Rplp0 Rplp1 Rps11 Rps12-ps3 Rps14 Rps23 Rps24 Rps27rt
Rps29 Rps4x Rps9 Rrbp1 Rreb1 Rrm2b Sat1 Serinc3 Snx29 Srgap2 St3gal6 Tgfbr1 Tgfbr2 Tmsb4x Tpst2 Tpt1 Uba52rt Vmp1 Wasf2 Wdr89 Zfhx3 Zfp710

Down-regulated or lower (365):
Abi1, Abr, AC154200.1, Actg1, Actr2, Actr3, Aff4, Akr1a1, Ambra1, Ank2, Ankhd1, Ankrd11, Ankrd17, Anks1b, Apba1, Apc, App, Arb2a, Arf1, Arf5, Arglu1, Arid1b, Arih1, Arl6ip1, Arl8b,
Arpc1a, Arpp19, Ash1l, Asxl2, Atp2b1, Atp2c1, Atp5f1e, Atp5if1, Atp5mg, Atp5pf, Atp6v0a1, Atp6v0b, Atp6v1a, Atp6v1f, Atp6v1g1, Atp8a1, Atxn1, Atxn7l3b, Basp1, Birc6, Bmyc, Bnip3l, Brd4, Brk1, Bsg,
Btaf1, Cadm1, Cadm2, Calm1, Calr, Camk2n1, Canx, Cask, Ccni, Ccnl2, Cd47, Cdk14, Celf1, Cfl1, Ckb, Clasp2, Cltc, Cmip, Cnbp, Cnot4, Cops9, Cox6a1, Cox6b1, Cox7c, Cox8a,
Coxfa4, Crebbp, Csde1, Csmd1, Csnk1a1, Cul1, D8Ertd738e, Ddah1, Ddx5, Ddx50, Dennd1a, Dgkb, Dlg2, Dlgap1, Dpysl2, Dst, Dynll1, Dynll2, Dynlrb1, Eef1g, Eef2, Eif1, Eif1b, Eif3h, Eif4a1,
Eif4a2, Eif4g2, Eif4g3, Eif5a, Emc6, Exoc4, Exoc6b, Fam168a, Fbxl17, Fbxo11, Fgf13, Fgfr2, Fis1, Fkbp1a, Fry, Fto, Fus, Gabarap, Gabarapl2, Gatad2b, Gm10076, Gm26917, GM47283, Gm8186, Gnaq,
Gnas, Gnb1, Gng2, Gphn, Gpx4, Grb2, Gsk3b, H2az1, Hdac9, Herc2, Hint1, Hmgb1, Hmgn1, Hnrnpa2b1, Hnrnpk, Hsbp1, Hsp90ab1, Hspa4, Hspa8, Hspe1, Iscu, Itm2c, Itsn2, Jak1, Kalrn,
Kansl1, Kcnip4, Kcnma1, Kif5b, Krit1, Lamtor1, Large1, Larp4b, Lcor, Lncpint, Lnpep, Lsamp, Luc7l2, Macf1, Mad1l1, Magi1, Map1lc3a, Map2k2, Map4, Mat2a, Mbd5, Mbnl2, Meg3, Mllt10, Mpc1,
Mrfap1, mt-Atp6, mt-Co1, mt-Co3, mt-Cytb, mt-Nd1, mt-Nd2, mt-Nd3, mt-Nd4, Psap, Mycbp2, Myo9a, Naca, Nbea, Ncoa2, Ncor1, Ndufa2, Nedd8, Nf1, Nisch, Nkain2, Nktr, Nlk, Nos1ap, Npm1,
Nptn, Nrg1, Nrxn1, Nrxn3, Nsd1, Nsd3, Nsf, Oaz1, Ogfrl1, Ogt, Orc5, Oxct1, Oxr1, Pafah1b1, Paip2, Papola, Pcbp2, Pde4d, Pebp1, Pfdn5, Phf21a, Pitpna, Pkig, Pnisr, Polr1d,
Pomp, Ppia, Ppp1ca, Ppp1r12a, Ppp1r9a, Ppp2r5c, Prdx5, Prkcb, Prkce, Prkn, Pten, Ptges3, Ptma, Ptms, Ptprd, Pura, Rab10, Rab14, Rab1a, Rab2a, Rab7, Rabgap1l, Rac1, Rapgef6, Rbfox1,
Rbm25, Rbm26, Rbm4b, Rbm6, Rbx1, Reep5, Rere, Rheb, Rnf7, Rock1, Rock2, Rpl24, Rpl3, Rpl36, Rpl36al, Rpl37, Rpl38, Rps18-ps5, Rps26, Rpsa, Rsrc2, Rsrp1, Rtn1, Rtn3, Rtn4,
Rtraf, Sbf2, Scamp5, Scmh1, Sec62, Selenof, Selenok, Selenow, Sem1, Serbp1, Serf2, Serinc1, Setd5, Sf3b1, Sipa1l1, Slc23a2, Slc25a3, Slc38a9, Sltm, Smdt1, Smg1, Smg6, Snhg11, Snrnp70, Snx3,
Son, Sorcs1, Sort1, Spcs1, Spire1, Spop, Srp9, Srrm2, Srsf11, Srsf3, Srsf5, St13, Stag1, Strbp, Strn3, Sub1, Sumo1, Sumo2, Syngr1, Syt1, Taok3, Tcf4, Thoc2, Tjp1, Tma7,
Tmcc1, Tmem234, Tmsb10, Tnrc6b, Tomm7, Top1, Tra2a, Tra2b, Trio, Tspan13, Tspan7, Ttc3, Tuba1b, Tubb5, Ubb, Ube2d2a, Ube2d3, Ube2h, Ube2k, Ubn2, Uqcr10, Uqcr11, Uqcrh, Uqcrq, Vamp4,
Vti1a, Wdfy3, Wdr26, Wdr33, Ypel3, Ywhab, Ywhae, Ywhag, Ywhah, Ywhaz, Zcchc7, Zfand5, Zfp638, Zfp706, Zmynd8
